MBNL2 (muscleblind like splicing regulator 2)
Homo sapiens, ChEA3 tissue library, innate immunity

Content: genes co-expressed with the factor in samples of this tissue

Co-expressed genes (300):
ACAP2, DOCK11, OSBPL11, ATP7A, FGD4, SOS2, SNX18, ATP10D, RHOT1, DNAJC13, TGFBR2, BNIP2, SETX, RBL2, PPIP5K2, DMXL1, SP3, HEATR5A, HPS3, PLCL2, WDR7, TACC1, TM9SF2, KIF16B, PTPRC,
ATM, ZNF106, TRPS1, ADAM10, EIF2AK4, WASHC4, ITPR2, FLI1, IQGAP1, PIK3C2A, CNOT6L, ZDHHC20, CEP120, NIN, AGO4, DPP8, UHMK1, FYB1, VPS13C, UTRN, ARFGEF2, FCHO2, VPS54, HECTD1, STT3B,
LNPEP, DICER1, ATE1, MAN2A1, IQGAP2, TRAPPC11, HELZ, BIRC6, BMP2K, SEL1L, BAG4, YPEL2, NUFIP2, SNX30, SPOPL, EVI5, GRK3, TBCK, ZDHHC7, FGD6, AFF1, UBR2, MAP3K1, LCORL, DENND4C,
MANEA, ZEB2, TLR6, SYK, FOXN3, SKIC3, SAMHD1, IFNGR1, SEC23A, SPG11, DPYD, EFCAB14, ZNF652, AGPS, TMLHE, SCAF11, NHLRC3, TRAPPC8, MAP3K3, GNPTAB, RP11-632K20.7, MBNL3, FAM13A, SLFN11, TCAIM,
LMBRD2, DISC1, CCDC88A, MAPK14, NCKAP1L, CACUL1, SNX13, MAP3K2, DHX29, SRBD1, NAIP, ROCK1, IDH1, ANKRD13A, BKGD, DOCK2, ACER3, CD46, HSD17B4, TMEM170B, MBNL1, SNX27, SF3B1, PIBF1, C9orf72,
AKAP13, VPS8, APPL1, SNX14, SPCS3, ATG2B, TRAM1, SLF2, ZZZ3, STK38, FRYL, MOB1A, CPED1, VPS36, CPSF2, RAP2B, RPE, POLK, GAPVD1, LPP, FAM91A1, COG6, VPS50, MIS18BP1, TBC1D14,
ALPK1, ARPIN, GPRIN3, REEP3, ATP11B, CEP350, AKAP10, CEPT1, MLLT10, VPS41, NBR1, RAB11FIP1, RP11-213G2.1, JMJD1C, KDM5A, CNOT1, TLR5, EFCAB13, CRYBG3, ZNF808, NCOA2, BTBD8, ITCH, COPB2, UBE2W,
GABPA, NSD1, ASXL2, PPARA, STRN, PTER, PARP4, FAABTP, IDE, CEP192, RPL7AP64, PIKFYVE, WASHC5, MYO5A, DSC2, PRORP, KCNE3, USP32, ARHGEF6, MGAT4A, UBE4A, UBR3, NOTCH2, MTMR6, MOSPD2,
RP11-225N10.3, PLEKHA2, MSH3, NCOA4, MCFD2, GALNT7, DMXL2, OSBPL1A, HACD2, TOR1AIP1, NEK4, PIGCP1, GCC2, TBC1D5, TXNIP, THUMPD1, NLRC4, LEPR, RIC1, CERT1, UGGT1, MAN1A1, STAM, MON2, ZNF736,
TMED7, GIT2, OTULINL, CLCN5, DTWD2, ENOX2, SLC46A3, BLTP3B, AGGF1, TASOR, PBRM1, ZYG11B, AP4E1, ELF1, CYP4V2, BLOC1S5, HEATR5B, UFL1, DNAJB14, SLC9A6, TMEM245, MAN1A2, TMED8, MEGF9, SETD7,
RGS18, AQR, MR1, C1QL3, PRRC1, ABHD18, NEK7, PRKACB, STXBP5, VPS13D, GALK2, KIF13A, ATOSA, ETNK1, ZBTB34, VPS35, SSH2, BTBD1, MED23, SLC8A1, SETDB2, CCSAP, BLTP1, LTN1, SNAP23,
NCOR1, RNF169, GNAQ, INVS, CLIP4, ZNF805, CDC40, PEX1, EVI2A, PDSS2, ZBTB1, HOOK3, LONP2, FPGT, PDXDC1, RIMBP3, ARL5A, PLXNC1, AC092881.1, PLXDC2, MYCBP2, RAD50, ATP6V1A, TCP11L2, TTC21B
